Disease: NATURAL KILLER CELL ENTEROPATHY
Species: Rattus norvegicus
Database: Rat Genome Database disease ontology annotations
Description: A benign natural killer (NK) cell lymphoproliferative disease with characteristics of minor abdominal symptoms (abdominal pain, diverticulosis, constipation and reflux) due to NK cell-derived lesions in the mucosal layer of the gastrointestinal tract and often mistaken for NK or T-cell lymphoma.
Identifier: DOID:9008350
Synonyms: NK (natural killer) cell enteropathy; NK-cell enteropathy
Parent terms: is a lymphoproliferative syndrome; is a gastrointestinal system disease
Evidence codes: ISO sequence orthology

Genes annotated directly (1):
- Chek2 (checkpoint kinase 2): ISO from ClinVar PMID:28492532

Genes annotated directly: ISO from ClinVar (12):
- Aurkb (aurora kinase B)
- Axl (Axl receptor tyrosine kinase)
- Cic (capicua transcriptional repressor)
- Cul3 (cullin 3)
- Erbb4 (erb-b2 receptor tyrosine kinase 4)
- Igf1r (insulin-like growth factor 1 receptor)
- Jak3 (Janus kinase 3)
- Pik3cb (phosphatidylinositol-4,5-bisphosphate 3-kinase, catalytic subunit beta)
- Ptprs (protein tyrosine phosphatase, receptor type, S)
- Runx1t1 (RUNX1 partner transcriptional co-repressor 1)
- Setd5 (SET domain containing 5)
- Smarcb1 (SWI/SNF related BAF chromatin remodeling complex subunit B1)
